# HOXB4 (homeobox B4)

Organism: Homo sapiens
Source: ChEA3 tissue library, prostate
Content: genes co-expressed with the factor in samples of this tissue

Co-expressed genes (300):
PYY2 SULT1A2 AC073135.8 CICP6 RP13-33H18.1 RP11-392E22.5 RP11-506K19.1 RPSAP41 LDC1P ARSLP1 CHST4 RP11-586K12.13 RP11-145E5.5 KCNE5 CTD-2313N18.7 RP11-303G3.6 WFIKKN2 GLUD1P6 SAA2-SAA4 RP11-403P17.5 IGKJ2 RP11-382B18.5 AC025263.3 PARP4P3 REG3A
PPP1R2P1 RP11-433C9.3 RP11-15B24.3 ALPI TRDC CSH1 XX-FW81066F1.2 CAPN3 OR6E1P PFN1P3 AC007228.8 RP5-937E21.8 RP11-697N18.3 DEFB131A SIGLEC22P CSH2 DEFB109B EEF1DP2 RP11-536C10.20 AC055876.1 AC004381.8 RP11-182J1.14 GOLGA8M RP11-343C2.7 GOLGA2P2Y
OR8T1P RP1-172N19.1 RP11-192I24.1 FAM238A SIGLEC6 ULK4P1 RP11-1221G12.2 CLDN34 AC023908.1 AP002884.2 RP11-605P22.1 RP11-215A19.2 BMS1P21 AC093063.2 CTD-2285G11.1 RP11-481L19.3 CTD-2547E10.6 RPL23AP51 RP11-23J9.6 CTD-2104P17.1 RP4-614O4.11 IDSP1 RP11-844P9.2 PGA5 CSPG4P5
RP11-123K3.4 RP11-403I13.4 ZCCHC18 DEFB109D HSFY2 SMIM2 AC010642.2 RP11-64D22.5 AC005779.2 RP11-77K12.5 RP11-157L3.6 ADGRG3 RAB40AL RP11-407P15.1 RP11-795F19.5 GS1-600G8.4 RP13-228J13.10 TMEM247 AC090774.2 ENDOU RP11-402G3.5 GS1-259H13.13 RP11-141C7.5 ANKRD62P1 DMBT1
RP11-727A23.8 RP11-508N22.9 RP11-193F5.4 RP11-885B4.2 FIGNL2 TSSK1B IGKJ1 TBC1D26 CTD-2649C14.1 PCBP2 BPIFB9P ESRRAP2 RP11-727A23.1 MRPL35P3 RP13-210D15.4 RP4-809F18.1 AL365273.1 TRGV1 RP11-403F21.4 RBMY2BP MRPS31P4 AP005242.1 GS1-124K5.8 CCDC33 ANTXRLP1
VPS11 BMS1P3 CYP4A26P RP11-342A23.1 KLF17P2 ANKFN1 RP11-474N8.9 RP11-369J21.13 CICP4 LGR5 FAM74A3 IL21 RP11-536C10.12 RP11-23J9.7 RP11-100G15.10 AC093724.2 NRN1L RP11-404P21.9 OR7E101P UBE2Q2P6 AC016582.2 RP11-551L14.8 ENPP7P7 OR5BT1P ABCB1
OR5E1P KRT8P47 REP15 NINJ2 OR2A1 TRGV5 BCRP7 SPDYE18 CTXN2 TCAF2P1 RP11-81A22.5 RP11-212P7.1 RP11-402G3.3 UBE2Q2P11 ZNF705A GPR79P ACKR5 ENPP7P1 MIPEPP3 HCG27 INHCAP LGALS17A GOLGA8O MGAM2 ENPP7P3
MTTP FGF10 SIGLEC17P RP11-236F9.2 SMURF2P1 ULK4P2 C5orf67 TCP10L MRPL42P4 BMS1P7 FAM187B2P ABHD16A RP11-73B2.6 RFPL1 NME2P1 PGBD4P3 RP11-69H7.2 TEX21P PPP1R2P4 FAM86KP PTP4A1P6 UBE2Q2P16 C3orf85 GUCY2C CCL27
RP11-98L5.5 ATXN3L LILRA4 SPTLC1P1 RP11-343C2.9 CYP2G1P DEFB109A CD99P1 PRSS51 OR7E12P RP1-37E16.12 LINC00674 FAM86FP OR9K1P CYP4F24P RP11-741G21.1 ANKRD18CP RP13-210D15.9 TSSK2 PTCHD3P1 ATE1OSP FAM90A2P CSPG4P13 ZFP92 DASS-23B5.1
RP11-214K3.25 LA16C-306E5.2 PKD1L3 CADM3 IMPA1P1 RP11-505K9.4 CDX1 MOXD2P UGT2A3 CR848007.2 RPL13P6 CTD-2666L21.1 CHMP4A RP3-370M22.8 KIZ IDI2 RP11-346J10.2 CLCP1 PIK3R6 RP11-100G15.12 GS1-114I9.3 ZNF512 CTB-161M19.2 OR5AH1P DRICH1
RP11-330M2.4 OR5BK1P GCSHP3 RAB28P5 GRIFIN RPS4XP16 ENPP7P4 ACOT6 UBE2L4 RP11-1223D19.1 ZBTB45P1 LGALS9DP RNF186 AGAP13P AC009120.3 RPL23AP11 OR10AB1P OR52V1P RP11-756A22.7 IFITM4P RP11-119D9.4 HMGN2P27 NR2E3 RP11-65B7.2 CASP8AP2
EEF1DP7 GIMD1 RP11-529H20.3 HOXA6 RP11-401E9.3 CDRT15 MALRD1 XXBAC-BPG181B23.6 RP11-113C12.4 CLEC20A SULT1A3 RP11-166N6.3 RNASE4 CLEC19A SPINK7 C14orf180 NLRP3P1 PTMAP3 FDPSP7 SLC6A21P LA16C-60G3.6 RP11-903H12.5 GPR65 RP11-106M3.2 HAND2
